SYNAPTIC CLEFT
Homo sapiens, Enrichr library COMPARTMENTS Curated 2025

Set type: proteins located in a subcellular compartment
Resource: https://compartments.jensenlab.org/Search

Genes (9):
- ADGRB3 (adhesion G protein-coupled receptor B3)
- APOE (apolipoprotein E)
- CBLN1 (cerebellin 1 precursor)
- CBLN2 (cerebellin 2 precursor)
- CDH8 (cadherin 8)
- CDHR3 (cadherin related family member 3)
- GPRIN1 (G protein regulated inducer of neurite outgrowth 1)
- PRSS12 (serine protease 12)
- SLC1A1 (solute carrier family 1 member 1)
